GO term: tricarboxylic acid metabolic process
Species: Homo sapiens
Database: Gene Ontology annotations
Description: The chemical reactions and pathways involving dicarboxylic acids, any organic acid containing three carboxyl (COOH) groups or anions (COO-).
Identifier: GO:0072350
Synonyms: tricarboxylic acid metabolism
Parent terms: is a carboxylic acid metabolic process
Child terms with annotated genes: citrate metabolic process (4); isocitrate metabolic process (5)
Aspect: biological process
Evidence codes: IDA direct assay; IEA electronic annotation; ISS sequence or structural similarity

Genes annotated directly (5):
- ACACB (acetyl-CoA carboxylase beta): involved in, IEA
- GLUD1 (glutamate dehydrogenase 1): involved in, ISS
- PCK1 (phosphoenolpyruvate carboxykinase 1): involved in, IDA PMID:30193097
- SIRT4 (sirtuin 4): involved in, ISS; IEA
- SLC34A1 (solute carrier family 34 member 1): involved in, IEA

Further genes annotated to more specific terms (9):
CS, IDH3A, ACO2, IDH3G, ACO1, IDH2, IDH3B, IDH1, ACLY
